Relations of Homo sapiens MTOR in MSigDB transcription factor motif sets, through Pathway Commons

MTOR has its expression controlled by ETS1; SP1.